Organism: Homo sapiens
Source: Harmonizome dataset HMDB Metabolites of Enzymes
Set type: metabolite
Association: protein-metabolite associations by manual literature curation
Measurement: association by literature curation

Genes (34):
APOA1, APOA4, APOA5, APOB, APOC3, APOE, CD36, CEL, CES1, CETP, CPT1A, CPT1B, CPT2, DGAT1, DGAT2, LIPA, LIPC, LIPE, LIPF, LIPG, LPL, MGLL, MOGAT1, MOGAT2, MOGAT3,
MTTP, P4HB, PLB1, PNLIP, PNLIPRP1, PNLIPRP2, PNPLA3, PNPLA4, SLC27A1

Set: TG(14:0/20:5(5Z,8Z,11Z,14Z,17Z)/20:1(11Z))
Link: http://www.hmdb.ca/metabolites/HMDB42852
